Organism: Homo sapiens
Source: Human Protein Atlas

Genes (74):
- ABCB1 (ATP binding cassette subfamily B member 1)
- ABCG2 (ATP binding cassette subfamily G member 2 (JR blood group))
- ACVR1 (activin A receptor type 1)
- ADCY4 (adenylate cyclase 4)
- ADIPOR2 (adiponectin receptor 2)
- AFAP1L2 (actin filament associated protein 1 like 2)
- ARHGEF10 (Rho guanine nucleotide exchange factor 10)
- ARNT2 (aryl hydrocarbon receptor nuclear translocator 2)
- ATP10A (ATPase phospholipid transporting 10A (putative))
- ATP7B (ATPase copper transporting beta)
- CD59 (CD59 molecule (CD59 blood group))
- CD8B2 (CD8B family member 2)
- CFH (complement factor H)
- CFI (complement factor I)
- CLEC3B (C-type lectin domain family 3 member B)
- CNOT8 (CCR4-NOT transcription complex subunit 8)
- CT45A9 (cancer/testis antigen family 45 member A9)
- EGFL8 (EGF like domain multiple 8)
- ELOVL7 (ELOVL fatty acid elongase 7)
- FBXL6 (F-box and leucine rich repeat protein 6)
- FLI1 (Fli-1 proto-oncogene, ETS transcription factor)
- GEMIN5 (gem nuclear organelle associated protein 5)
- GIMAP1 (GTPase, IMAP family member 1)
- GIMAP5 (GTPase, IMAP family member 5)
- GPR85 (G protein-coupled receptor 85)
- HERC6 (HECT and RLD domain containing E3 ubiquitin protein ligase family member 6)
- HILPDA (hypoxia inducible lipid droplet associated)
- HLA-E (major histocompatibility complex, class I, E)
- HLF (HLF transcription factor, PAR bZIP family member)
- HSPA1A (heat shock protein family A (Hsp70) member 1A)
- HSPA1B (heat shock protein family A (Hsp70) member 1B)
- ID3 (inhibitor of DNA binding 3)
- IFI44 (interferon induced protein 44)
- IFI44L (interferon induced protein 44 like)
- IFNAR2 (interferon alpha and beta receptor subunit 2)
- JCAD (junctional cadherin 5 associated)
- LCN10 (lipocalin 10)
- LRP11 (LDL receptor related protein 11)
- LY6E (lymphocyte antigen 6 family member E)
- NEK3 (NIMA related kinase 3)
- NKD2 (NKD inhibitor of Wnt signaling pathway 2)
- OR4D9 (olfactory receptor family 4 subfamily D member 9)
- PARP12 (poly(ADP-ribose) polymerase family member 12)
- PPT2 (palmitoyl-protein thioesterase 2)
- PRICKLE4 (prickle planar cell polarity protein 4)
- PRRG1 (proline rich and Gla domain 1)
- RAPGEF2 (Rap guanine nucleotide exchange factor 2)
- RBFOX2 (RNA binding fox-1 homolog 2)
- RUNDC3B (RUN domain containing 3B)
- SAMD9L (sterile alpha motif domain containing 9 like)
- SCARF1 (scavenger receptor class F member 1)
- SGMS1 (sphingomyelin synthase 1)
- SHB (SH2 domain containing adaptor protein B)
- SHROOM2 (shroom family member 2)
- SLC16A1 (solute carrier family 16 member 1)
- SLC30A1 (solute carrier family 30 member 1)
- SLC38A5 (solute carrier family 38 member 5)
- SLC39A10 (solute carrier family 39 member 10)
- SLC7A1 (solute carrier family 7 member 1)
- SLC7A5 (solute carrier family 7 member 5)
- SLCO1A2 (solute carrier organic anion transporter family member 1A2)
- SOX7 (SRY-box transcription factor 7)
- SRARP (steroid receptor associated and regulated protein)
- ST8SIA6 (ST8 alpha-N-acetyl-neuraminide alpha-2,8-sialyltransferase 6)
- STXBP6 (syntaxin binding protein 6)
- TBC1D4 (TBC1 domain family member 4)
- TJP1 (tight junction protein 1)
- TNFRSF6B (TNF receptor superfamily member 6b)
- TONSL (tonsoku like, DNA repair protein)
- VWA2 (von Willebrand factor A domain containing 2)
- XAF1 (XIAP associated factor 1)
- ZIC3 (Zic family zinc finger 3)
- ZNF436 (zinc finger protein 436)
- ZNF443 (zinc finger protein 443)

Gene class: Single cell expression cluster 104: Brain endothelial cells - Blood brain barrier
